# negative regulation of ubiquitin-protein transferase activity

Organism: Homo sapiens
Source: Gene Ontology annotations
Aspect: biological process
Evidence codes: IDA direct assay; IMP mutant phenotype

Any process that stops, prevents, or reduces the frequency, rate or extent of ubiquitin transferase activity.

Genes annotated directly (3):
- DTX3L (deltex E3 ubiquitin ligase 3L): involved in, IMP (has input ITCH) PMID:24790097
- ABL1 (ABL proto-oncogene 1, non-receptor tyrosine kinase): acts upstream of or within, IDA PMID:20823226
- FBXO5 (F-box protein 5): involved in, IDA PMID:23708001

Further genes annotated to more specific terms (3):
MAD2L1, MAD2L2, USP44

Identifier: GO:0051444
Synonyms: down regulation of ubiquitin transferase activity; down-regulation of ubiquitin transferase activity; downregulation of ubiquitin transferase activity; negative regulation of ubiquitin transferase activity
Parent terms: is a negative regulation of protein ubiquitination; is a negative regulation of catalytic activity; is a regulation of ubiquitin-protein transferase activity
Child terms with annotated genes: negative regulation of ubiquitin protein ligase activity (4)
